organelle transport along microtubule
Caenorhabditis elegans, Gene Ontology annotations

The directed movement of an organelle along a microtubule, mediated by motor proteins. This process begins with the attachment of an organelle to a microtubule, and ends when the organelle reaches its final destination.

Identifier: GO:0072384
Synonyms: microtubule-based organelle localization
Parent terms: is a transport along microtubule; is a establishment of organelle localization
Child terms with annotated genes: nuclear migration along microtubule (12); vesicle transport along microtubule (13); mitochondrion transport along microtubule (4)
Aspect: biological process
Evidence codes: IBA biological aspect of ancestor; IEA electronic annotation

Genes annotated directly (2):
- dhc-1 (Dynein heavy chain, cytoplasmic): involved in, IEA
- sam-4 (BLOC-1-related complex subunit 5): involved in, IBA

Further genes annotated to more specific terms (26):
apd-3, arp-1, arp-11, bicd-1, cdk-5, cdka-1, cln-3.1, cln-3.2, dlc-1, dnc-2, egal-1, F42C5.9, klc-2, klp-6, lmn-1, miro-1, nud-2, ril-2, samp-1, syd-2, trak-1, unc-104, unc-116, unc-83, unc-84,
Y67A10A.7
